Organism: Homo sapiens
Source: TransmiR v3, literature

Activated microRNAs (3):
- hsa-mir-1: PMID 18619954
- hsa-mir-133a: PMID 18619954
- hsa-mir-206: PMID 18619954

Transcription factor: MYF5 (myogenic factor 5)
